resveratrol binding (GO:1905594)
Mus musculus, miEAA, GO Annotations indirect mature

microRNAs (10):
mmu-miR-1187, mmu-miR-1198-5p, mmu-miR-466a-5p, mmu-miR-466d-5p, mmu-miR-466e-5p, mmu-miR-466i-5p, mmu-miR-466k, mmu-miR-466l-5p, mmu-miR-466p-5p, mmu-miR-511-3p
